Bartter disease
Homo sapiens, DISEASES (Jensen lab), knowledge channel; confidence from 1 to 5

A group of disorders caused by defective salt reabsorption in the ascending LOOP OF HENLE. It is characterized by severe salt-wasting, HYPOKALEMIA; HYPERCALCIURIA; metabolic ALKALOSIS, and hyper-reninemic HYPERALDOSTERONISM without HYPERTENSION. There are several subtypes including ones due to mutations in the renal specific SODIUM-POTASSIUM-CHLORIDE SYMPORTERS.

Identifier: DOID:445
Synonyms: aldosteronism with hyperplasia of the adrenal cortex; Bartter's Disease; Bartter's syndrome; Bartters Disease; Bartters syndrome; Bartter syndrome
Parent terms: is a monogenic disease; is a syndrome; is a primary hyperaldosteronism; is a renal tubular transport disease

Genes annotated directly (1):
- MAGED2 (MAGE family member D2): confidence 4, UniProtKB-KW

Genes annotated directly: confidence 5, MedlinePlus | confidence 4, UniProtKB-KW (5):
BSND, CLCNKA, CLCNKB, KCNJ1, SLC12A1
